inosine catabolic process
Candida albicans SC5314, Gene Ontology annotations

The chemical reactions and pathways resulting in the breakdown of inosine, hypoxanthine riboside, a nucleoside found free but not in combination in nucleic acids except in the anticodons of some tRNAs.

Identifier: GO:0006148
Synonyms: inosine breakdown; inosine catabolism; inosine degradation
Parent terms: is a inosine metabolic process; is a purine ribonucleoside catabolic process
Aspect: biological process
Evidence codes: IBA biological aspect of ancestor

Genes annotated directly (1):
- PNP1 (purine-nucleoside phosphorylase): involved in, IBA
